Organism: Drosophila melanogaster
Source: FlyEnrichr library GO Biological Process GeneRIF Predicted zscore
Set type: genes predicted for the term from their co-expression with genes already linked to it

Genes (89):
alpha-Spec, Als2, Apc, babo, Bruce, Bub1, C3G, cic, cmet, cnk, cora, Csk, Dcr-1, Dhc64C, DIP2, east, enok, ens, fray, fru, fs(1)h, garz, Ge-1, hep, Hipk,
htt, hyd, Itpr, Kdm2, kibra, kis, kst, kto, kug, larp, Map205, mask, Mbs, mei-41, mld, mop, msps, nej, Nup153, Nup98-96, osa, PAPLA1, par-1, pcm, pds5,
PDZ-GEF, Pi3K68D, Pi3K92E, poe, Polr2A, pps, Prosap, Rbcn-3A, RhoGEF2, rictor, Rip11, Rme-8, rno, Rok, Sara, Scm, scny, scrib, Sec16, shn, Sik3, sima, Slik, Smurf, Sos,
Spc105R, spen, spg, tay, tefu, mTor, trio, trr, tud, Vps13, wge, Wnk, woc, wts

Gene list: regulation of microtubule depolymerization (GO:0031114)
